# Phf1 (PHD finger protein 1)

Organism: Mus musculus
Source: TransmiR v3, ChIP-seq

Level 1: binding at a predicted promoter (2):
mmu-mir-101c, mmu-mir-12191

Level 2: binding at a promoter supported by high-throughput data (3):
- mmu-mir-5122
- mmu-mir-6935
- mmu-mir-7650
